Organism: Mus musculus
Source: MSigDB 2026.2.Mm, GO biological process

Members (7):
Bmpr1a, Dkk1, Fgfr1, Gja1, Mesp1, Sfrp2, Wnt3a

Set: GOBP_REGULATION_OF_MESODERMAL_CELL_DIFFERENTIATION
regulation of mesodermal cell differentiation
Exact source: GO:1905770
